Organism: Mus musculus
Source: Enrichr library TargetScan microRNA 2017
Set type: predicted targets of a microRNA
Resource: http://www.targetscan.org/

Genes (278):
2900026A02Rik, 6430548M08Rik, Abl2, Acp1, Adamts15, Adarb2, Adat2, Adgrl1, Aicda, Alox5, Ankrd27, Ankrd28, Ankrd54, Arhgap18, Arhgap35, Arhgef7, Arl8a, Asb7, Atg2a, Atoh7, Atp2b1, B3galnt1, Bcl7a, Bdp1, Bend4,
Bltp3a, Bnip2, Bola1, Btbd2, C22ORF46, C2ORF74, C7ORF61, Cadm3, Camk2a, Cbfa2t2, Cchcr1, Ccnt2, Cd99l2, Cdk5r2, Celsr1, Cimip2b, Cish, Clmn, Cltc, Cmtm4, Cnnm4, Cnpy4, Coa4, Cog3, Col12a1,
Crnkl1, Ctif, Cul4b, Cxadr, Ahrr, Dbn1, Dcakd, Dcps, Ddb1, Dennd1a, Dhcr24, Dicer1, Dkk1, Dusp5, Efr3b, Eif2ak3, Eif4ebp1, Elmo2, Elmod3, Emc8, Enah, Erbb4, Evi5, Fam110a, Fam222b,
Fam91a1, Farp1, Fat3, Fgf12, Fktn, Fmnl1, FOXD4L1, FOXD4L3, FOXD4L4, FOXD4L6, Fscn1, Furin, Galnt7, Gask1b, Gen1, Gjd3, Gls, Gm20552, Gmfb, Gnal, Gnat1, Grk6, Gsc, Gtf2i, Has2,
Hcn4, Heatr1, Hepacam, Hmga2, Hmgn3, Hspa12a, Icam1, Ier2, Ifnlr1, Ikbkb, Il16, Il34, Inava, Iqce, Iqgap1, Itga6, Jcad, Kcna7, Kctd2, Kdm5b, Kif1a, Klf2, Krtap24-1, KRTAP4-5, Ldlrad4,
Lgi2, Lhfpl2, Lhx5, Limd1, Lrrc15, Lzts3, Mapk8ip1, Mapkap1, Marcks, Mast4, Matn1, Mc1r, Mef2c, Mettl9, Mex3a, Mid1, Mkrn1, Mobp, Moxd1, Myh8, Mynn, Ncoa3, Necab3, Nek7, Nfib,
Nin, Nkain1, Nkx2-9, Nptx1, Nr3c1, Nrros, Nt5dc3, Nt5e, Ntrk2, Nuak2, Nup58, Olig3, Onecut2, Ormdl3, Osbpl6, Osm, Otulin, Pacsin3, Pank1, Pbx3, Pex5, Phf23, Phyhip, Pla2g4f, Plod3,
Plxna4, Pou2f1, Ppil6, Ppp1r12b, Prdm15, Prkg1, Prx, Ptpa, Ptpdc1, Tns1, Rab4a, Ranbp17, Rap1gap2, Rasal2, Rasd2, Rasgrp2, Raver1, Rbm27, Rbpjl, Rcan1, Rcsd1, Rdh16, Rhob, Ric8b, Rnaseh2c,
Rnf114, Zfp36, Rpap3, Rrp15, Rtp1, S100a16, S100pbp, Scaf11, Scrt1, Sec14l5, Selenoi, Serp1, Setd7, Sez6l, Sf3b3, Sp5, Sgsm1, Sh3pxd2a, Shisa5, Shroom1, Slc12a7, Slc29a1, Slc36a1, Slc38a2, Slc44a5,
Smoc1, Socs1, Socs3, Sp6, Spata19, Spg21, Sprtn, Spryd3, Sptlc1, Srgap3, Srp72, Steap4, Sv2a, Sv2b, Synpo, Syp, Szrd1, Tacc1, Tas1r1, Tead1, Tex19.1, Tiam1, Tifa, Tmed10, Tmem164,
Tmem201, Tmem217, Tmem218, Tmem8b, Tnik, Tpm3, Traf5, Trim66, Tspan2, Tspan33, Ttc9, Ube2m, Uck2, Unc5b, Usp12, Usp46, Usp6nl, Vangl2, Vapb, Wdtc1, Wnt4, Xkr7, Zdhhc17, Zfp41, Zfp771,
Zic3, Zkscan6, Zmym3

Gene list: mmu-miR-551b
